Cell type: Natural killer cell, Lung, Lung Adenocarcinoma
Species: Homo sapiens
Database: CellMarker 2.0
Cell Ontology: CL:0000623
Papers: Landscape and dynamics of single tumor and immune cells in early and advanced-stage lung adenocarcinoma. Clinical and translational medicine 2021 (PMID 33783985) | Single-cell RNA sequencing reveals distinct tumor microenvironmental patterns in lung adenocarcinoma. Oncogene 2021 (PMID 34663877) | Single-cell RNA sequencing reveals the multi-cellular ecosystem in different radiological components of pulmonary part-solid nodules. Clinical and translational medicine 2022 (PMID 35184398)
Tissue: Lung
Condition: Lung Adenocarcinoma

Marker genes (7):
- FGFBP2 (fibroblast growth factor binding protein 2): review (PMID 33783985)
- GNLY (granulysin): experiment (PMID 35184398)
- KLRB1 (killer cell lectin like receptor B1): experiment (PMID 34663877)
- KLRD1 (killer cell lectin like receptor D1): experiment (PMID 34663877)
- NCR1 (natural cytotoxicity triggering receptor 1): experiment (PMID 34663877)
- NKG7 (natural killer cell granule protein 7): experiment (PMID 34663877, 35184398)
- PRF1 (perforin 1): experiment (PMID 35184398)
